GOMF_SIGNAL_PEPTIDASE_ACTIVITY
Homo sapiens, MSigDB 2026.2.Hs, GO molecular function

signal peptidase activity

Exact source: GO:0009003

Members (6):
- FURIN (furin, paired basic amino acid cleaving enzyme)
- IMMP2L (inner mitochondrial membrane peptidase subunit 2)
- PMPCB (peptidase, mitochondrial processing subunit beta)
- SEC11A (SEC11 homolog A, signal peptidase complex subunit)
- SEC11B (SEC11 homolog B, signal peptidase complex subunit (pseudogene))
- SEC11C (SEC11 homolog C, signal peptidase complex subunit)
